Smc3 (structural maintenance of chromosomes 3) (part 1 of 3)
Mus musculus, TFLink, small- and large-scale evidence

Targets (10283):
Fabp12 Lars1 Lasp1 Ddx50 Brwd1 Tox4 Srp19 Plscr3 Dusp16 Mok Fbxo32 Gpr183 Nmi Ndufs6 Ube2ql1 Atad2b Ppp2cb Nsmaf Lyrm9 Fam20b Nptx2 Cc2d2a Nudt6 Siah1a Slc66a3
Rundc3b Spag9 Ccdc38 Tspan17 Rcvrn Rtkn Rgs1 Neu3 Tsc1 Tns1 Gnb2 Apobr Selenok Mettl26 Ank2 Phf8 Fgf7 Gon7 Ufsp1 Zfp251 Sult1d1 Pcyox1 Cse1l Ap2b1 Flt3l
Sco2 Atg10 Dync2i1 Kcnh1 Rad21 Teddm2 Fuz Phldb2 Mxi1 Ddhd2 Ncbp2 Spata17 Nfkbib Pus3 Egr2 Zfp668 Kif5c Ndufs3 Lrrc1 Srsf11 Taok3 H2-Q4 Ca8 Ndufaf6 E2f2
Slc16a13 Abcb7 Rufy4 Lca5 Rtl9 Traj42 1700069L16Rik Pphln1 Tmem82 Caly Kctd5 Coq3 Nckap5l Pcnx3 Gpld1 Loxl1 Rassf8 Sumf2 Batf2 Morc1 Aimp1 Ankrd44 Pias3 Snrpg Cfap157
Ssr2 Tgtp1 Cox17 Atp6v0a1 Sbk2 Add1 Zbbx Klf7 Col26a1 Wdr37 Zgpat Sox15 Bcl7c Ywhae Pla2r1 Adgra2 Mcoln1 Plagl2 Cav1 Erich6b Galnt11 Ttll6 H1f1 Sall3 Llgl2
Arrb2 Sh3bp5 Myo5b Clpp Btnl1 Dnai7 Tmem106c Ostm1 Ranbp9 Bpgm Lss Ak2 Allc Htr1a Gfi1b Vapa Yipf6 Ctnnal1 Zdhhc12 Itfg2 Nav3 Ankra2 Atp8b5 Plcb1 Cul3
Hnrnpa2b1 Kif5b Dnah17 Cep250 Nedd4l Sfrp2 Dusp11 Hacd4 H2ac22 Srcin1 Kbtbd4 Cyp4f14 Zfp458 Dzank1 Exoc6b Vps45 Tpd52l1 Pigc Nrxn3 Gsx1 Ppp2r2d Slc7a5 Aipl1 Psg29 Atp2b2
Cxxc1 Ccdc13 Sirt3 Mov10l1 Ube2q1 Gm10837 Grpr Tmem203 Suox Ubac1 Pds5b Ccdc146 Syvn1 Tcf7l2 Thap11 Crot Cox18 Ccdc83 Ppp1cb H1f2 Echdc1 Pcdhga3 Nup153 Coro2a Cab39l
Nrg2 Ube2w Trrap Rab13 Fpgs Lingo1 Paip2b Atp6v0e2 Zcchc9 Agxt Psmd1 Uchl5 Gimap7 Snrpa Carhsp1 Tyw5 Exosc2 Prkaa1 Slc25a10 Ppox Pdzd2 Nacc2 Aire Epha1 Ehmt1
H1f9 Tmcc2 Lrrc15 Tysnd1 Sgpl1 D17H6S53E Arhgap21 Glmn Unc13b Prkab2 Cbx5 Rint1 Eif2b2 Far1 Lman2 Bst1 Edil3 Pfdn5 Ighv1-74 Sil1 Map3k3 Prelid3a Fxyd4 Ncam1 Zfp568
Fam174c Gja4 Abra Flot2 A530084C06Rik Foxo1 Cd52 Tcerg1l Sirt1 Mettl25 Hipk2 Guf1 Fzd8 Larp4 Lrrc32 Mafb Klhdc9 Epb41l1 Grin2b Nipal1 Prpf4 St6galnac4 Mrps5 Tmem259 Cln8
Dpy19l1 Fam161a Actg1 Bcl11b Clec1b Ccdc150 Myl6b Olr1 Foxd2 Esr1 Ube2f Pofut1 Foxe1 Dennd1b 4933415A04Rik Smarca5 Tubgcp5 Zfp839 Arf5 Gjb4 Cacna1i Tsc22d1 Ino80b Npepps Cebpa
Mep1b Psma5 Tipin Paxbp1 Hspd1 Nup88 Trabd Trav6-1 AU040320 Mast4 Ccdc17 Myrip P2ry2 Taf5l Nsg1 Sfta2 Gdf7 Dnai4 Isy1 Swi5 Tgfb1i1 Fhad1 1500011B03Rik Hnrnpdl Meis1
Stard5 Tnfrsf13b Ago2 Fam98a Syce2 Ndst3 Ctxnd1 Cblc Clstn2 1700001O22Rik Kynu Camp Klra5 2010315B03Rik Elavl3 Acot9 Chtf8 Saxo1 Cops7a P2rx2 Xkr8 Lemd1 Tmem120a Ylpm1 Abl1
Ubiad1 Pde6d Klf16 Angpt2 Fbxo2 Actb Tmod1 Gm3336 Inip Gabrg3 Pstpip2 Mrpl48 Dnajc5b Bak1 Cfap20dc Trav6d-4 Asf1b Defb3 Proser2 Frmd6 Arrdc1 Rev1 Gm17268 Qtman Csgalnact1
Ppp1r3e Pum2 Arhgap27 Srsf12 Cyrib Pdxk Spsb3 Hdac10 Rbm39 Lhx2 Luzp1 Rpl11 Tceanc Zfp456 Cox16 Ino80d Tfpt Shld1 Aif1l Pcdha7 Hoxc6 Hars1 Gm16253 Gstm7 Amdhd2
Rxfp3 Cnih3 Ephb2 Serpini1 Ube2g2 Coq9 Shroom3 Gadd45a Mrpl40 Noxo1 Hddc3 Fgfr1op2 Vangl2 Ncoa5 Btbd16 Plekho1 Churc1 Upp1 Ankrd46 Slc35d1 Hs2st1 4930507D05Rik Rprm Wnt5a Trip11
Ddx24 Fggy Slc1a1 Emilin1 Dlc1 Slc35a3 Noxa1 Tspear Fez2 Igfbp4 Ripor2 Rsph3b Atp5pd Zpbp Rpl5 Trim26 Cavin2 Ubap2 Sh3glb1 Rpl23a Rhd Ptbp1 Papola C1galt1 Ywhaq
Smim45 Insig1 Npas2 Dnaaf4 Dnah7c D2hgdh Ago1 Spata3 Wrap53 Apc2 Fbxl15 Cd93 Rfc4 C2cd5 Tcea2 1600014C23Rik Emilin2 Yjefn3 Iqcc Hoxb13 Tnfaip6 Prkag2 Spryd7 Cog4 Lrif1
Wnt9b Optn Gyg1 B3galt4 Sfrp4 Msl1 Fanci Cyb561d2 Elovl4 Epha5 Adra1d Inpp5d Ogdh Trim13 Slc2a13 Anapc13 Commd1b Cpsf6 Ganc Fkbp7 Ern1 Pex3 Adgrg6 Sh2b2 Itm2b
Sar1b Trav6-7-dv9 Selenot A830005F24Rik Defb43 Spop Sycp2l Ermp1 Cstf2t Tcta Ppp2r2a Usf3 Cpsf4l Gramd1a Cenpk B3galt6 Sdr42e1 Elf4 Skic8 Cds1 Slc49a4 Prnd Ints8 Psmd6 Laptm4b
Slc5a5 Cenpl Mapre3 Ophn1 Snrnp48 Ciao3 Gstm6 Cdan1 Mpc2 Inca1 Cdkn2a Rab5if Des Zfp961 Aldoc Ddx52 Npy1r Rdh10 Stk4 Ranbp2 Cdh22 Ltbr Mrpl55 Slc26a5 Topaz1
Pcdhb13 Rps9 Lrch1 Idh3b Sdc3 Lrrc40 Slc66a2 Esrp1 Mettl9 Simc1 2200002D01Rik Rbm48 Pigh Ddx54 Phc2 Mnx1 Eef1akmt4 Met Sik2 Dbh Zfp558 Gpr3 Sipa1l3 Yipf1 Lhfpl2
Ddx18 Hnrnpd Acads Tmem121b Mkx Tbx15 Clasp1 Arhgef5 Zc3h7a Chchd2l2 Epha4 Ptprg Plxnd1 Casp7 Cdyl2 Sumo2 Prrc1 Tshr Rapsn B3gnt3 Rbm25 Ankfy1 Zhx2 Lacc1 Niban1
Pax6 Gabra5 Mxd3 Lpcat4 Gimap6 Aars2 Cenpi Rbis Slc5a3 Il15ra Rbm4b Cdc50c Or10k2 Prcp Sox4 Tmem267 Ttpa Actl6a Frg1 Pank2 Gng4 Flvcr2 Rpl21 Trp53i13 Gda
Galr1 D3Ertd751e Cxcr5 Nmnat2 Slc5a11 Smchd1 Gm21981 Borcs5 Mrps12 Gm2237 Mthfd2l Plpp3 F5 Fmnl2 Rxylt1 Cluh Ighv1-52 Yrdc Msantd1 Tmem109 Trib3 Wasf1 Dmd Morc3 Nkain1
Galnt1 Adck5 Trpv2 Slc9a5 Rbx1 Mrap2 Lat Srd5a1 Ptpa Prmt2 Pdk1 Pura Hgsnat Pla2g4e Dnaaf5 Bcl2l14 Zfp68 Ctsd Slc39a14 Scap Mei4 Cdk7 Psmd3 Rnf20 H2-Eb1
Rhcg Gtf2ird1 Cgnl1 Rnf185 Cisd3 Btbd8 Clybl Dtnbp1 Dmac1 Skp1 Atp5f1e Pals1 Zfp948 Nxph1 Ccdc80 Jak2 Luc7l3 Samd13 Odad3 Ly6e Rhno1 Plch2 Cdv3 Rnase2a Tpmt
Spmip2 Msc Slc15a4 Rpl38 Ints1 Txnip Tsn Gpalpp1 Dbf4 Golm1 Tbca Pls1 Dnajb14 Slc12a7 Dmrt2 Setd1b Mex3a Tmem230 Nucleolin Fam8a1 Mcrs1 Cdk20 Tmem176a Sspn Pik3cb
Dnajc14 Ranbp6 Mkln1 Ppp4c Clptm1 Whr1 Tspyl4 Crxos Ankrd12 Zc3h3 Cdk14 Csf1 Jpt2 Lrig3 Zfp750 Rae1 Zfp580 Eogt Arhgef15 Rusc1 Skic2 Polr1d Mid1ip1 Uprt Eif4e2
Elmo2 Hapln4 Alkbh5 Sertad2 Rtn4ip1 Fdxr Rif1 Myo3a Pip4p2 Synj2 Kdm5a Jmjd1c Ajm1 Xbp1 Cish Pdk3 Retreg2 Ruvbl2 Slc61a1 Lysmd1 Dcaf12l1 Kif9 Zdhhc23 Nap1l4 Ccdc88c
Idh2 Apobec1 Hax1 Auh Mpo Dbt Gmppa Uba52 Slc25a3 F2r Scrn2 Acot2 Fhip1b Creld2 Dnaja2 Daxx Snupn Pttg1ip Uap1 Nudt12 Fbxo43 Grm1 Sgce Coxfa4l3 Btbd9
Zc3h14 Dock4 Nav2 Rab3gap1 Mdp1 Rhoc Eif5a Bmpr2 Mettl22 Atad1 Krabd3 Gna14 Ccnt1 Mroh7 Dixdc1 Pkn2 Vgll3 Pcdhb6 Mgat4a Ccnc Pogk Cebpg Cdca8 Tmem219 Peg3
Ryr2 Hspb8 Numb Cd200r4 Erp29 Socs1 Ppa2 Peg12 Dhx8 Pdzd7 Nrf1 Gapdhs Cstad Pot1b Stom Qki Cdh23 Aspm Acot13 Pole2 Tpx2 Scamp3 Nprl2 Kiaa0100 Klc2
Bop1 Bmyc Baz2a Mocs2 Gm20449 Ly6g5b Bola3 Cirbp Trpv4 Slc43a2 Rnf19a Six2 Pafah1b1 Foxc2 Itgbl1 Pfdn4 Rpl14 M1ap Ada Zscan25 Slc25a5 Fem1al Mrps35 Bclaf1 Gcsam
Rps29 Dmrta2 Patj Zfr Zfp292 Ralbp1 Rasl11b Tigd5 Dusp12 Azi2 Shmt1 Tex2 Rnf7l Idh3g Atp2a2 Rad9b Mtdh Zfp592 Rfc1 Clcn2 Erc2 Dlg3 M6pr Pygb Tor1b
Zfp747 Anp32a Shc4 Ppp1r7 Fam229b Dlec1 Spef2 Nae1 Tpt1 Mccc1 Stk26 Hip1r Rtn2 Gm17349 Tsen54 Odr4 Fth1 Slc52a2 Cacng2 Matn2 Ankef1 Slc25a35 Rpl30 Dennd5a Diras2
Mrm3 Tnfsfm13 Lias Prdm15 Sesn3 Sephs1 Tespa1 Fam3a Vps28 Acly 1700064H15Rik Fn3krp Ttc17 Rasa1 Gask1b Sema3e Cntnap4 Bod1l Gm10762 H60b Vasp Vamp4 Mau2 Ccdc47 Marchf8
Alg5 Rell1 Iqsec1 Wdr81 Atrnl1 Prdm4 Rps6ka5 Llgl1 Scpep1 Mkks Ube2v1 Kat14 Ubxn1 Ppm1l Agtrap Zfp593 Gap43 Wipi2 Atp5mg Ighv1-61 Dnajb2 Pgrmc2 Fbxo34 Cfap263 Mrpl17
Anapc5 Asb1 Rasl12 Tut1 Tmem116 Gpr55 Bag2 Gm28043 Bcam Atp2c2 Jdp2 Raver2 Rpl41 Myo9b Ednra Lrrc59 Cfap97d2 Myog Elf1 Pheta1 Uqcrh Agrn Tcim Ccdc85b Pcsk4
Ndufb5 Trex1 Epo Hbs1l Rtl8c Zfp940 Cbfa2t3 Spty2d1 Wdr24 Rsu1 Itga2b Rin3 Blvra Klf9 Stum Mrpl47 Wbp2 Ccdc50 Dync1li2 Chrna7 Mboat1 Hmox2 Cd300ld3 Gcnt1 Ptpn22
Dock2 Dgki Lcmt1 Ntn4 Rnf8 Epc2 Nsmce1 Fn1 Large1 Tmem192 Wdr36 Ccdc110 Lsm3 Anp32b Pnisr Hnrnpf Uqcrfs1 Epha7 Ogt Slc16a3 Armc5 Pnn Lrrc8b Mospd3 Tmem185a
Sec22a Gprasp1 Tnf Rps27l Ocel1 Mul1 Bcar3 Cby3 Kcnip2 Fam222a Alg2 Pidd1 Lrrn4cl Cacng3 Plekhh3 Lrrc58 Elac1 Orai2 Ndfip1 Aldh16a1 Flvcr1 Tead3 Gnpnat1 Serinc1 Clint1
Rps6ka1 Nectin3 Fbxo41 Fbxo10 Rmdn1 Ranbp3 Rasgrp1 Utp15 Gpr155 B4galt4 Nsl1 Synm Akr1b1 Cabcoco1 Rarg Xtbd1 Cd27 Rab23 Col16a1 Gmppb Vps26c Cenpb Poldip2 Lilrb4b Prr3
Ehd3 Hnrnpk Dctn1 Nfx1 Lrrc28 Kat2a Ankrd33 Psmb6 Mgat2 Adprm Nsf Rnf146 Myo1d Irak1 Slc26a2 Pgam1 Med13 Samd9l Trp53 Usp9x Bacc1 Gatc Ppie Rsph10b Fkbp15
Aup1 Rassf2 Yju2b Pofut2 Dhx15 Or8g2b H13 Slc38a3 Arl5c Plekhm2 Emc3 Arid4a Zbtb41 Sgcb Ankrd24 Erich1 Man1a2 Dus2 Aph1a Zfp30 I0C0044D17Rik Tuba4a Arhgef28 Zfp846 Dnm1
Surf6 Lrriq3 Tmem11 Polr1h Dll3 B4galt1 Qtrt2 Chn1 Rgs9 Dars1 Rnf138 Hacl1 Ccdc171 Izumo1 Ugt8a Rasl2-9 Mfge8 Col3a1 Ube2e2 Zfand1 Chad Ube2e3 Aig1 Nyap1 Ccdc18
Lmbrd2 Lpin2 Cdk2ap2 Zbtb7b Zfp830 Zfyve16 Tex261 Ddx41 Ppdpf Slc5a6 Ect2l Fam110b Daglb Paqr5 Mov10 Trmt44 Cd2ap Igsf9 Pnrc1 Ndufaf2 Chic2 Cacnb1 Upk3bl Rab38 Spi1
Gfod1 Vav1 Gtf2i Peds1 Faf2 Snrnp70 Idua Erbin Ccnj Socs6 Chd8 Mtmr10 Spa17 Med12 Prrt2 Herc2 Gm9758 Stard10 Psg16 Zfp975 Ankrd13b Mcl1 D7Ertd443e Csnk1g1 Matcap1
Polr1b Slc35c1 Fra10ac1 Me1 Pfkp Cat Abhd6 Gm28041 P2rx7 Pcyt1a Cep131 Cpt1a Acat1 Atp5mf Ipo13 Mrpl37 Heatr5b Gtf3c5 Cop1 Pcdhgb7 Rbm19 Ppp1r2 Ifitm3 Tyw3 Napepld
Slc38a8 Cryzl1 Il1rap Rnase10 Pnkp Adrm1 Rgcc Mapk6 Sec61a2 Txnl4b Slc7a6 Gm10840 Zfp982 Crem Bcl2l12 Cdon Rrm2 Nfxl1 Fut4 Fbxo45 Cbx6 Niban2 Tfec Defb42 Abhd14a
Zfp128 Gng13 Trnau1ap Rap1a Inka1 Synpo Zfp46 Lrrc57 Triobp Egfl7 Pdcl Zfp946 Rccd1 Flrt2 Gm20517 Tmem184c Proc Ndufaf4 Gm21738 Aff1 Dvl1 Fam227a Itgb1bp1 Zmym1 Unc5cl
Tmem123 Fsd1l Fam171b Ptprn2 Slc35d2 Dalrd3 Col27a1 Smpd5 Ipmk Fbxl3 Adpgk Wdtc1 Cpd 4933424G06Rik Rpap2 Tbc1d20 Aunip Helz Pgghg Kcnab1 Eif1ad15 Prkcb Esyt3 Rpusd1 Dnah7b
Faap20 Dnajc15 Bbof1 Sertad1 Trmt10a Pdk4 Matn4 Gas2 Lrig1 Gemin2 Ets2 Chtop Zfp706 Rpp38 Fam131b Sema3f H2ac12 Tgds Ranbp1 Cacnb2 Rprd1b Fam72a Ttc7b Smg7 Cd24a
Mettl3 Scnm1 Gsta3 Batf Polm Mrpl33 Aaas Rpl36a Cnksr1 Ctnnb1 Retreg1 Eif4a3 Cd28 Dr1 Csnk1d Abi1 Usp22 Zfp341 Ptpn3 Psmf1 Tmbim4 Celf1 Il18r1 Gpr108 Tctn1
Alms1 Rere Opa3 Trmt2b Arid1a Bcl10 Ankrd13c Wars1 Uchl3 Mrrf Usp53 Fbxw4 Terf2 Haus1 Ano3 Abca3 Dcbld1 Hnrnph3 Gm10643 Cfap119 Spsb1 Hnrnph1 Pgm5 Prkag1 Imp4
Tent5d Hinfp Aldh9a1 Lama5 Gm29427 Metap2 Trav18 Txnrd2 Kctd11 Pias2 Dlx2 Zcchc7 Lrsam1 Afp Etnk1 Ptprc Mrpl38 Me3 Pth2r Chst12 Adamts10 Ppip5k1 Birc5 Ube3a Fndc3b
Sema3a Pde7a Nr2f1 Ap5b1 Susd1 Ankib1 Pcgf3 Akap8 Yars2 Plk3 Tmem191 Mettl1 Tmem120b Orc3 Camk1d Slc38a10 Prorsd1 Dpcd Nol4 Gramd4 Helz2 Stag1 Aloxe3 Rasgrp4 Nr1h2
Gm21411 Tmem222 Gnb3 Slfn9 Lrrc8c Zmynd12 Rad23a Maip1 Ripk1 Npr1 Sox13 Usp35 Stx1a Acsl6 Fnbp1 Hnrnpa0 Sphk2 Ap5z1 Fchsd1 Yeats2 Azin2 Dnase2a Tbc1d2 Dohh Ctdsp1
Ccl3 Rnf145 Alkbh4 Jun Clec2h Shox2 Prss50 Pla2g2d Prnp 9130230L23Rik Arf6 Fcgbp Stx18 Cltc Slc25a39 Pde8a Dab2ip Mt-Cyb H2bc4 Nin Tbc1d13 Ttc4 Vps13b Cercam Tbc1d4
Prpf38a Bcl2l13 Smad2 Gm49486 Edf1 Edn1 Git1 Fxyd3 Leo1 Hycc2 Lhx1 Cyp17a1 Rab3a Tlk1 Tlnrd1 Aldh3a2 Nbea Adprhl1 Fbln1 Itpa Sorcs3 Pam Sema5b H6pd Adgrl2
Ap1g2 Dhrs4 Trnt1 Samhd1 Mrps26 Dapp1 Mettl13 Pde12 Riok2 Cux2 Nbr1 Disp3 Zscan12 Cdc20 Zfp622 Bicdl1 Gatd1 Clec16a Rfx7 Apmap Asl Xrcc2 Cep57l1 Cdc42se1 Ccdc42
Klhl36 Nit1 Hnrnpm Mrpl44 Tgtp2 Sez6l2 Polr3c Gbp6 Plekha3 Nvl Wtap Ilf2 Carinh Ccar1 Pex19 Wfdc10 Wdr73 Cdpf1 Cwc27 Gm9945 Ash2l Ppp3r1 Vps33b Gins4 Ech1
Prim1 Uhrf1 Phf11 Nrip3 Ehmt2 Sqle Slc17a6 Srl Tmem221 Fyn Nt5m Ppif Cd68 Sdk2 Lamtor4 Ptma Rigi Card19 Hspbap1 Wipf1 Cox20 Zfp709 Or52b4i Nkapd1 Czib
Zcchc14 Gm17720 Ppp1r3d Gmcl1 Rora Rnf123 Pcdhga12 Arel1 Rubcn Cyb561a3 Cnot11 Tomm7 Dtwd2 Mynn Ctc1 Fubp1 Dtx4 Krt20 Rhod Zfp777 Zmym2 Satb1 Qtrt1 Dhrs7b Tbx18
Gm21969 Ap3m2 Unc80 Pmm1 Hoxa5 Atp9b Abt1 Mef2a Tmf1 L1cam Sh2b3 Trmu Gimap5 Tspan9 H2ac15 Tnfrsf8 Myom2 Srxn1 3110001I22Rik Pnkd Zfp143 Ankrd39 Slc12a4 Trmt1l Alg12
Stard13 Abraxas1 Rnf157 Hepacam2 Gpn3 Mpnd Lat2 Akr7a5 Nelfe Noazfp Shisa2 Mrps28 Hsp90ab1 Tnni1 Hilpda Kif13a Plin3 Lamc1 Fbll1 Padi2 Zc3h12d Ppp1r13b Tmem248 Ptprj Maf1
Hcfc1 Thumpd2 Sh3rf1 Nelfcd Arl2 Pih1d1 Ccnl2 H2ac21 Prss41 Ttc32 Znhit1 Sgsm2 Zfp160 Or5a3 Slit2 Nr4a1 Slc35g1 Sem1 Mrps24 Gm9776 Afg2a Plekhg2 S1pr2 Dhx34 Prap1
Tmpo Mpc1 Siglecg Itgb1 Pacs1 Ssr3 Myocd Arvcf Atp5pb Sec24a Atad3a Gbe1 Vps53 Prpf19 Pou2f2 Ahcyl1 Mthfd1l Gm28047 Mitd1 Cdh11 Sdad1 Gtf2h3 Harbi1 Tstd3 Bdh2
Kit Cbr1 Angptl2 Polr2b Faap100 Mrpl14 Coa7 Rpap1 Zfhx4 Mindy3 Icam5 Elf5 Ankrd11 Slc25a40 Htatip2 Hps4 Gm43738 Adgrl3 Specc1 Lsm11 Tnfrsf11b Dtd2 Gins1 Trip13 Fam98b
Rex1bd Osbpl9 Clec4a3 Otud4 Mars1 Washc2 Kpna6 Etv5 Itih1 Zcwpw1 Yju2 Sestd1 Xrn1 Mri1 Pim2 Asgr1 Zmpste24 Dnajc24 Sult2b1 Cpne8 Gm27021 Zfp652 Rps6kb2 Slc23a1 Mapkapk5
Klhl7 Anxa2 Adrb1 Cryab Erg28 Ctsr Scd2 Cacna2d1 Tspan12 Cyb5d2 Chst8 Cchcr1 Slc6a6 Tyms Ankle1 Cox5b Rilp Ntrk2 Pwwp3b Rogdi Fbxo25 Myo1b Lrrc56 Tnfrsf18 Sf3b6
Vwf Adar Lin7c Rce1 Abcb9 Tex22 Rasgrp3 Xpa Ccdc63 St3gal5 9030612E09Rik Pcdhgb4 Zfp672 Mrgprf Zfp3 Ppm1g Spata31e2 Kcnb1 Slc4a1ap Htra4 Gdpgp1 Atg7 Notum Sack1a Gli1
Wnt7b Ube2n Nop56 Wdr41 Itprid2 Dnajc6 Dennd4b Rnf11 Tfb2m Rrp1 Rnls Smg8 Sugp2 Tbc1d12 Ndufa10 Gtf3c6 Ascc3 Dcaf13 Zc3hav1l Cog7 Ube2q2 Arl6ip5 Dnajb6 Pygo2 Blvrb
Ceacam2 Asphd1 Cadm1 Oit3 Lrrfip1 Nrros Ier5 Dgkz C2cd4b Lzic Pigm Matk Zfp119b Abhd18 Sfxn3 Cdca3 Cmklr1 Lst1 Gm9936 Eif2s3x Dao Cmtm7 Capns1 Tmem156 D030025P21Rik
Ifnar1 Slc13a5 Marf1 Cep41 Vash2 Pabpc6 Arid1b Nsun2 Pgm3 Smcr8 Tmem179 Gtpbp10 Ikzf5 Itpkc Bora Slc17a7 Uri1 Strip2 Ccdc134 Anxa5 Exosc1 Trir Polg Prkd3 Capza2
Hikeshi Cacna2d3 Prdm1 Med30 Tshz1 Farp2 Bap1 Wwc2 Ttc41 Ctnnbip1 Pcdhgc3 Zfp354c Trim47 Ccdc141 Adss1 Sf3b2 Mrpl19 Hhip Lgi1 Nat10 Mapkapk2 Dlx1 Nup107 Yes1 Sf3a1
Ets1 Sec23b Nipbl Hirip3 Znrf2 Tnfrsf9 Suco Zfp518b Timm50 Scd1 Insr Jcad Pnpla3 Tep1 Baiap2l2 Enc1 Adat1 Gemin7 Pcdhb16 Lgr4 Ppp1r18 Zfp266 Tsg101 Rbm15 Gopc
Fmod Rnf167 Pkp4 Slc48a1 Vcan Parm1 Hexa Rnf187 Icam2 Elmo1 Btbd7 Sgk3 Myo18b Cobll1 Tarbp2 Atxn7l2 Trip4 Zfp174 Fmo4 Vars2 Zfp422 Trp53bp2 Cdh2 Kctd8 Egln3
Rnf166 Herc4 Zcrb1 Aadat Khdrbs1 Lonrf3 Zfp644 Tamm41 Naa20 Htr6 Arhgef18 Tnni3 Lbh Dnaaf19 Fryl Dhcr7 Bud13 Ttc9b Agpat1 Jmjd8 Rps19 Afap1 Coq4 Oplah Atp8b4
Tph2 Xrcc6 Ubtd1 Itgb3 Mdh2 Ccn5 Lsm5 S100pbp Crls1 Eya1 Slfn2 Tmem234 Msx3 Atp2a3 Arsa Dusp13 Dclre1a Ank1 Stk35 9130213A22Rik Tsku Tmem80 BB014433 Igsf3 Il1r1
Rpl32 Pld6 Fbn1 Nfam1 Arb2a Slx9 Mat2a D630039A03Rik Lnx2 Tmcc1 Ufl1 Psmd9 Bend6 Tmem39b Spata13 Cactin Lrcol1 Map2k7 Gatd3a Ephb6 Gm44503 Spag6 Trav10d Aldoart2 Knstrn
Polr2k Sema4f Itgav Twnk Gm11168 Slc35f1 Gpx1 Cacybp Uspl1 Cemip Znhit6 Scarb1 Rgl2 Tnk2 Pimreg Dctn4 Prodh Atp2b1 Mmp15 Hdc Asb2 Abcb8 Kdm3a Peak1 Acaca
Stambpl1 Myof Banf1 Snx1 Mta3 Ksr2 Slc22a4 Gm10718 Snapc2 Tomm5 Ston1 Gfap Zfp53 Hs3st5 Ddx55 Vamp8 Copb2 Dst Adrb2 Arid5a Thap2 Ca2 Hgf Arfip2 Ifit1bl1
Dpep2 Thumpd3 Creb1 Ndufs5 Letm2 Akap13 Ptprd Ndufa8 Zfp467 Pycr1 Rab11b Hras Eri3 H2ax Ppp1r15a Gdpd2 Xrcc3 Eeig1 Itpr3 Notch1 Nprl3 Cox5b-ps Gpatch4 Pts Cacng7
Cnnm3 Fastkd2 Ramp1 Hspa14 Tes Oasl1 Calr Ypel2 Pnp Pcdhga4 Necab1 Cacfd1 Ttc14 Fkbp5 Mrm1 Tspan18 Nfatc2ip Aebp1 Kitl Ddost Nav1 Pdss2 Fem1a Rhbdd3 Casc3
Faf1 Slc24a5 Fbxw5 Trbv2 Trbj2-5 Krr1 Slc22a15 Foxd1 Nob1 Cc2d1a Def8 Serp1 Usp27x Rab26 Ddr1 Rsrc2 Kif14 1810049J17Rik A130051J06Rik Gne Pdcd4 Cyp24a1 Gps2 Slc11a2 Lif
Nrp1 Pcnp Baz1b Itpr2 Yars1 H2bc7 Cpne1 Ccdc167 Nuggc Npb Smtn Cnot7 Unc5b Pigf Rasgef1b Tpra1 Serping1 Gin1 Acot11 Cbr3 Jtb Srgn Cenpc1 Zfp704 Rhog
Tmem150a Rmi1 Thumpd1 Bhlhe41 Inhbb Naprt Polr3k Aph1c Gjc2 Sat1 Hnrnpll Uqcc3 Nradd Foxh1 Nkpd1 Yy1 Zw10 Tph1 Ccdc88a Mphosph9 Zkscan8 Zfp382 Tut4 Siglec1 Tmc8
Map3k4 Dhx37 Usp3 Fads3 Kalrn Bcl9 Siglec15 Gnao1 Ltf Chrnb1 Eri2 Map4k3 Secisbp2 Gm4861 Pou2af3 Pcdhgb6 Cfap184 Gsap Mink1 Bltp3a Trbv5 Gna12 Dlgap1 Qrsl1 Cdc42ep2
Ranbp17 E230025N22Rik Sh3bp1 Wdr43 Tssc4 Bicd2 Zc2hc1a Cavin1 Rtel1 Dapk3 Fjx1 Coro1b Rab29 Spdef Rfx2 Gbp5 Zfp397 Slc30a4 Scg2 Plpbp Mxra7 Efna3 Lzts1 Serinc3 Gm5468
Apoh Syngr1 Rock2 Map3k2 3300002I08Rik Oxnad1 Sirt4 Slamf1 Ulk1 Aurka Pyroxd1 Sla Pa2g4 Amigo3 Arid3a Reln Ska3 Ccdc192 Uxt Smpd2 Gpd2 Chd1 Sri Rps21 Gm8206
Map3k7 Pard6a Rgs20 Rpia Fras1 Flot1 Gadd45g Gnal Yme1l1 Asic3 Lmod1 Smurf2 Aldh1a2 Ints12 Nup214 Slc35b3 Slc22a5 Dnaaf1 Ergic1 Chac2 Tfeb Nfkbid Ptprm Trap1 Cib2
Kdelr1 Zfp423 Mpv17 Phf21b Mterf1a Vip Psmc6 Mtmr12 Vamp3 Ak9 Psmd12 Aebp2 Atad2 Slc30a5 Kyat1 Grk4 Dusp23 Psma4 Stpg1 Ttll4 Trim30d Taf1b Arhgef39 Sigmar1 Sbno1
Ssu2 Sall4 Axin1 Sgsm1 Tbc1d7 Trps1 Prkcsh Irf2bpl Atp5f1d Ak6 Ddx51 Clic5 Bnip1 Moap1 Coro1c Prex1 Myl4 Fam181a Dhcr24 Stxbp4 Tars1 Dot1l Rhou Esrra Kank2
Ank Tecr Plxnb2 Med16 Med1 Galnt4 Pycard Rdm1 Gm20547 Fgf11 Gm7008 Trav7n-4 Slc25a16 Psma6 Txnl4a Rffl Itga5 Aagab Mfsd8 Rhobtb1 Cmtr1 Rps27 Kptn Pcx Api5
Iftap Atp11a Nufip2 Piezo1 Prrg4 Lsm8 Rell2 Arhgap11a Card11 Rnf227 Nup43 Sox5 Ppfia3 Wnt1 Rev3l Rgl3 Zfp12 Washc4 Tatdn3 1700029H14Rik Tmbim1 Spcs1 Kcnmb4 Glul Ehd4
Pcdhb22 H2ac23 N4bp3 Sh3gl3 Ppard Cenpx Nt5e Zbtb7c Adam17 Mtmr6 Catsper2 Gprasp3 Pcgf2 Ccnd1 Strn3 Mapre2 Rad54b Lonp1 Snapc4 Zfp169 Uaca Ing2 Atf6b Rdh14 Mak16
Atp6v1h Ptges3 Acrbp Fahd1 Gm37988 Slc18a1 Sdc1 Gtf2b Txndc9 Pip4p1 Map3k10 Traf3ip3 Tmem42 App Safb2 Plod3 Ptcd3 Lsm6 Rab11fip2 Tns3 Zfp105 Chdh Cacna1d Tefm Hmgxb3
Psmc3 Piezo2 Mis12 Galk2 Itln1 Zscan21 Ptrhd1 Eeig2 Gpr160 Atraid Tspan1 Ccdc116 Ecpas Ptx3 Dlgap5 Foxk2 Pdxp Msh2 Ppef2 Tmed10 Acy1 Mcub Pigb Nup93 Hint3
Mfap1b Cdkn2b Oxct2b Ubxn2a Myo1h Ercc4 Cyhr1 Abcd2 Esrrb Sass6 Aktip Crat Ntaq1 Glrp1 Wdr70 Fbxo30 Tet2 Zbtb35 Wdr4 Gk5 Ndufv2 Emc8 Ints11 Hps1 Myh9
Appbp2 Lmtk3 Vsig10 Stard4 Jup Ttc33 Vps36 Cage1 Aamdc Snx9 C8g Ubl3 Fgf9 Nol12 Ints9 Nfkb2 Pate2 Garin5a Adipor1 Ctbp1 B4galt6 Taf1d Ccdc174 Irag1 Pmm2
Ttc39a Itga9 Traj59 Nr5a2 Fam220a Ak1 Efna2 Peli2 Zcchc2 Megf10 Kat7 Srebf1 Mtco1 Qser1 Klhl11 Prim2 Zbed3 Cdc40 Pcmt1 Crtc1 Speer4e2 Homez Npff Mrpl27 Insc
Phf14 Smim14 Ccdc162 Cobl Smarcd1 Mogs Pin4 Ankrd45 Gpank1 Zfp277 Tnip1 Ppp2ca Itgb4 Isl1 Cmss1 Leng8 Frg2f1 Cspg5 Clns1a Srsf6 Cbl Arpc2 Nlrp12 Exoc8 Emc9
Commd7 Dagla Ramp3 Zfp623 Ttll9 Cdk5rap3 Amotl2 Atp5mj Slc12a2 Tpm1 Zfp956 Rap1b Hivep2 Katnbl1 Slc25a51 Zfp235 Zkscan17 Ercc1 Zfp760 Ipo11 Ftsj3 Rbm8a Marcks Ss18l1 Tti1
Rab6a Phpt1 Efcab6 Zfp708 Pfkfb2 Phyh Crb1 Dpm1 Rcan3 Oma1 Fam53c Cherp Cops4 Mrpl57 Dnajc28 Tapbpl Thap12 Limch1 Dennd10 Nusap1 Dennd1a Dock7 Gadd45b Hmgxb4 Cnppd1
Gli3 Cdc42bpb Abtb3 Arhgef1 Atp6ap2 Trim2 Gps1 Zrsr2-ps1 Itih5 Trappc2b Gmip Pla2g12a Zcchc17 Pbld1 Traf3ip2 Cfap221 Lyrm2 Gmfb Jph1 Phlpp1 Pomt1 Vpreb1a Zfp788 Col23a1 Asb6
Mbnl1 Bet1l Gmeb2 Pold3 Ccno Slc25a45 Tbcb Alg9 Pdhb Phactr3 Nrxn1 Mylpf Tlr6 Bckdk Suv39h1 Tchp Plek2 Ahi1 Ache Cab39 Spp1 Zfp677 Rpl7l1 Cdt1 Med12l
Tmem87a Pus7 Sec14l2 Ndufs8 Zfp866 Mrpl13 Ube4b Ift88 Eps8l2 Dcaf8 Arl2bp Vps54 Prdx5 Trub2 Itgb3bp Trim21 Nutf2 Slc60a2b Nudt16 Rfc3 Iqgap1 Wdr11 Zbtb12 Podnl1 Vta1
Smim20 Usp4 Fbxw8 Arfgef1 Spred2 Pkd2l2 Clec12a Smyd3 Galnt2 Glt1d1 Zc3h10 Slc43a3 Nat8f4 Gpr4 Ablim2 Sptssa Eps15 Cttnbp2 Zfp26 Nceh1 Yif1b Igkv9-124 Dnase1l3 Rcc2 Rps15a
Lrfn4 Ldlrap1 Lmo7 Acsf2 Hpn P2ry6 Crbn Wwp1 Espl1 Arhgef3 Oxct1 Lats1 Dnmt1 Gpr34 Zfp54 Bet1 Ogfod2 Spata1 Hist1h2ap Psme4 Tmsb10 Cers5 Map3k5 Lyar Pafah2
Parl Zfp683 Npnt Lrrc42 Zfp526 Klhdc7a Cntrl Ssh3 Gm10717 Cox4i1 Rft1 Pms2 Ahnak Kyat3 Slc45a3 Meaf6 Cfap126 3110070M22Rik Tmem87b Eif2ak3 Senp8 Nif3l1 Atp6v1d Oxa1l Abca15
Cln5 Zbed6 Ric8a Kcns2 Trav12-2 Rnpc3 Elac2 Cbx7 Atat1 Dhx36 Abcb1b Deptor Tbcc Tlr5 Crip2 Nabp2 Rsph3a Bnip2 Cox7c Zbtb34 Grin2c Git2 Trp53rka Akain1 Gpam
Igf2r Clip2 Nudt8 Incenp Cabyr Snx25 Uevld Usf1 Rita1 Rbpms Gnai1 Atg16l2 Pdpn Tmem158 Col6a2 Myo19 Tmx4 Vav3 Cog2 Acot8 Lcp1 Camk2n2 Trim63 Trip12 Csnk1g3
Zzz3 Nek7 Fhit C1qtnf2 Eid2 Mtcl1 Park7 Il9r Cntn2 Ror2 Ankrd40 Cdk18 Emp1 Pgam5 Ggta1 Cpt1c Smad1 Hexim1 Spag5 Acbd6 Tomt Dctn6 Rpl31 Zfp9 Limk2
Kmt5b Trbv3 Vti1b Cdk5rap1 Cracdl Rhobtb3 Tgfbr2 Casp2 Snx24 Nadk2 Gm21992 Plaat3 Tusc1 Sod2 Dact2 Kif15 Ndufs2 Ubxn7 Adra1a Atp6v1e1 Cdc27 Nsg2 Nrep Chrnb4 Coro6
Glis2 Clcc1 Cdc14a Shfl Lmbrd1 Disp2 Rbmxl2 Nutm1 Trav8n-2 Ccin Irf2 Chn2 Vps35l Sumo3 Traf7 Snx17 Ikbkb Bbc3 Tcf3 Atxn2l Pgk1 Nab1 Hnrnpr Zfp455 Tnpo2
Cdc42se2 Mettl2 Ppp1r35 Them6 Ier3 Tbkbp1 Ptges3l Scyl2 Enoph1 Fam149b Rnps1 Dap3 Msl3l2 Meig1 Cacng1 Tacc2 Yipf4 Pwp2 Bloc1s2 Tulp2 Peg10 Bcl11a Bok Gpi1 Siah1b
Tor1a Mbtps2 Ly6g6d Man1b1 Polr1a Nfyb Rptor Cep85 Tmigd3 Miip Eif4g1 Ndufaf5 Klk10 Trib2 Thsd7a Tmem14a Adcy7 Nfkb1 Parg Nfe2l2 Apba2 Cisd2 Pitpnm1 Unk R3hdm1
Xrra1 Snap47 Grb14 Asb8 Osbpl8 Pwwp2b Ppp1r16b Rabgap1l Adamts7 Gosr2 Nelfa Paqr6 Slc24a4 Cnnm2 Entr1 Tex9 Sytl1 Ppat Ulk3 Lig3 Psmd11 Sft2d1 Nup50 Klhl31 Tlr12
Cryl1 Bcas3 Fbxl8 Smn1 Arhgap31 Pcdhga8 Utp14b Dcxr Cep63 Axin2 Depdc7 Zfp335 Cimip5 Pcdha3 Kcnk2 Dok7 Myg1 Cenpe Naa30 Gatad1 Map2k4 Ccng2 Kat6a Ptpre Efcc1
Saxo2 Otub1 Nnmt Slc44a2 Ifi211 Gls Meak7 Cryzl2 Septin1 Mdh1 Rrh Cct7 Hpcal1 Polr3gl Poc1a Gcnt2 Rasa3 Csde1 Cdk5rap2 Fbxl17 Ost4 Shroom1 Srsf5 Dnajc13 Trim80
Olfm3 Hivep1 Shank1 Chst3 Kif26a Ripor1 Plk2 Rnd2 Mc3r Lrp10 Mrps10 Ro60 Atf7ip Plxna1 Mrnip Idh3a Nags Gatad2a Atg3 Fkbp14 Slc25a11 B4galt2 BC048507 Cmah Ext1
Scamp4 Nrsn1 Stim2 Polr2m Ryr3 Uba7 4933427D14Rik D930048N14Rik Smu1 Nfkbia Snrpb2 Ube2d3 Rnaset2a Cyp4x1 Lamb1 Trim54 Rbm7 Cstb Akap7 Snrpd2 Zfp729a Ints14 Mrgpre Birc3 Mrps33
Eed Mapk10 H2bc9 Kdm4d Rnaseh2b Trav12-3 Tango6 Prelid3b Ydjc Uqcrc2 Ndufa13 Crip1 Slc38a2 Brpf3 Igkv8-19 Tlcd1 Prrx1 Rer1 Sh3rf3 Zkscan5 Bri3 Grn Psmc3ip Cox11 Zdhhc2
Tulp4 Eif2b1 Cabp2 Cdk2ap1 Epdr1 Ggh Sec62 Rbpjl Cd6 P2rx3 Rab1b Ppt1 Akt1s1 Nol10 Cdkl4 Slc9a3 Dpp9 Pbk Fam90a1b Mtnd1 Klf3 Tbc1d25 Dmxl1 Dynlt5 Zfhx3
Prr14l Bckdha Haus4 Nosip Becn1 Schip1 Tom1l1 Vmp1 Gucy1b2 Alyref2 Abcf2 Fbxo24 Gria2 Eif4a1 Farp1 Rnf13 Knop1 Ly75 Cryba2 Ssh2 Plxna3 Zfp367 Gm28036 Ogdhl Smarce1
Epha6 A930003A15Rik Atp13a1 Galnt3 Cecr2 Ece1 Trim30a Unc119 Rufy2 Anapc2 Cpne9 Rnf7 Ift22 Cd320 Wfs1 Arrdc3 Traj33 Xylt2 Lrp8 Prob1 Lpar2 Gna13 Stk17b Dpp8 Galnt10
Sfswap Zkscan3 Tcea3 Fam110a Herc1 Hoxc10 Lrrc78 Ywhaz Pard6g Eya3 Rims3 Rbl2 Naf1 Zkscan4 Lyn Tcam1 Zfp64 Rabl2 Ighv11-1 Hmcn1 Tmem214 Srsf2 Ric1 Dclre1b Spopl
Pbld2 Slc16a11 Eif2s2 Jak3 Ddah2 Ccar2 Slc14a1 Them4 Gfm1 Prr7 Pcdhb11 Foxp4 Slc72a1 Anapc1 Ttc27 Trbv31 Gtf3c4 Nfic Nkd2 Ddx20 Cfap58 Rgs10 Map2k2 Hint2 Rraga
Dpy19l3 Cfap100 Polr2l Msln Trmt2a Sos2 Lmtk2 Pgbd5 Stoml2 Sema6a Lrch3 Gstm1 Rgs14 Phf20 Zbtb38 Nlrx1 Gprasp2 Spef1 Map6 Sgsm3 Haus8 Xkr6 Gm10715 Rnf103 Serpine1
Plxna2 Lztfl1 Zhx1 Slc45a4 Cdc42ep3 Dcaf6 Pxylp1 Anks3 Msto1 Hacd3 Cdk12 Batf3 Tln2 Mavs Gtf3c2 Rbfox3 Spata32 Hsd17b8 Ubqln1 Il6ra Vps11 Thy1 Hmga2 Trgj2 Sptan1
Eif2a Ganab Cpe Spata19 Ncapg Hyal4 Asnsd1 Rrbp1 Dut Orc4 Pitpna Abhd14b Tor2a Gpr19 Lsg1 Bcat1 Rab18 Mastl Prpf40b Pcdhga11 Fscn3 Gm42791 Trim72 Qrich1 Atr
Zfp385b Gba2 Rps24 Cbll1 Ywhah Gm29609 Fam76a Mmp28 Lysmd4 Tbl1x Hoxb5 Ptdss1 Taf1 Myh10 Ropn1l Utp3 Ggact Slc39a3 Fut10 Rfx1 Birc2 Sectm1b Paxx Surf1 Xlr
Abcc9 Rnf14 Nkd1 Fut8 Xpnpep1 Gata4 L3mbtl2 Bcl7a Nup188 Cfap300 Bmp2 Dlgap2 Enpp4 Lrpap1 Creb3l2 Gpr20 Usp19 Mt3 Adgrg3 Trpc3 Pip5kl1 Ormdl1 Acyp1 Ift80 Wfdc3
Ntpcr Gm28051 Pcdha5 Plekhg5 Ier3ip1 Osgin1 Swt1 Gng7 Dazap1 Slc25a17 Ssmem1 Ankrd54 Tet1 Rtkn2 Tcstv6a Anxa1 Ccdc57 Bfar Npl Pcdhb19 Tfdp2 Ftsj1 Pvalb Lmna Psmd5
Tc2n Tent5a Il20ra Septin4 Dus4l Trappc10 Snx12 Nbl1 Abr Igf2 Cd9 Sirt7 Syt5 Phyhipl B3galnt2 Med15 Stk38 Enox1 Fkbp8 Phf12 Gm20532 Ier5l Dmac2 Tbc1d5 Cited2
